# Ep300 (E1A binding protein p300) (part 4 of 5)

Organism: Mus musculus
Source: TFLink, small- and large-scale evidence

Targets, continued:
Parm1, Parn, Parp10, Parp11, Parp12, Parp14, Parp16, Parp2, Parp3, Parp4, Parp6, Parp8, Parp9, Parpbp, Pars2, Parva, Parvb, Parvg, Pask, Pate1, Pate11, Pate2, Pate5, Patj, Patl1,
Patl2, Patz1, Pax2, Pax3, Pax5, Pax6, Pax8, Pax9, Paxbp1, Paxip1, Paxx, Pbdc1, Pbk, Pbld1, Pbld2, Pbrm1, Pbx1, Pbx2, Pbx3, Pbx4, Pbxip1, Pcare, Pcbd1, Pcbd2, Pcbp1,
Pcbp2, Pcbp3, Pcbp4, Pcca, Pccb, Pcdh1, Pcdh10, Pcdh12, Pcdh15, Pcdh17, Pcdh18, Pcdh19, Pcdh7, Pcdh8, Pcdh9, Pcdha11, Pcdha12, Pcdha3, Pcdha4, Pcdha5, Pcdhac1, Pcdhac2, Pcdhb10, Pcdhb11, Pcdhb16,
Pcdhb17, Pcdhb18, Pcdhb2, Pcdhb20, Pcdhb21, Pcdhb3, Pcdhb4, Pcdhb6, Pcdhga10, Pcdhga11, Pcdhga12, Pcdhga2, Pcdhga3, Pcdhga4, Pcdhga5, Pcdhga6, Pcdhga7, Pcdhga9, Pcdhgb2, Pcdhgb4, Pcdhgb5, Pcdhgb7, Pcdhgc3, Pcdhgc4, Pcdhgc5,
Pced1a, Pced1b, Pcf11, Pcgf1, Pcgf2, Pcgf3, Pcgf5, Pcgf6, Pcid2, Pcif1, Pck2, Pclaf, Pclo, Pcm1, Pcmt1, Pcmtd1, Pcmtd2, Pcna, Pcnp, Pcnt, Pcnx1, Pcnx2, Pcnx3, Pcnx4, Pcolce,
Pcolce2, Pcp4, Pcp4l1, Pcsk1n, Pcsk2, Pcsk4, Pcsk5, Pcsk6, Pcsk7, Pcsk9, Pctp, Pcx, Pcyox1, Pcyox1l, Pcyt1a, Pcyt1b, Pcyt2, Pdap1, Pdc, Pdcd10, Pdcd11, Pdcd1lg2, Pdcd2, Pdcd2l, Pdcd4,
Pdcd5, Pdcd6, Pdcd6ip, Pdcd7, Pdcl, Pdcl3, Pde10a, Pde11a, Pde12, Pde1a, Pde1b, Pde1c, Pde3b, Pde4a, Pde4b, Pde4c, Pde4d, Pde4dip, Pde5a, Pde6a, Pde6d, Pde6g, Pde7a, Pde7b, Pde8a,
Pde8b, Pde9a, Pdf, Pdgfa, Pdgfb, Pdgfc, Pdgfd, Pdgfra, Pdgfrb, Pdgfrl, Pdha1, Pdhb, Pdhx, Pdia2, Pdia3, Pdia4, Pdia5, Pdia6, Pdik1l, Pdk1, Pdk2, Pdk3, Pdk4, Pdlim1, Pdlim2,
Pdlim3, Pdlim4, Pdlim5, Pdlim7, Pdp1, Pdp2, Pdpk1, Pdpn, Pdpr, Pdrg1, Pds5a, Pds5b, Pdss1, Pdss2, Pdxdc1, Pdxk, Pdxp, Pdyn, Pdzd11, Pdzd2, Pdzd4, Pdzd7, Pdzd8, Pdzd9, Pdzk1,
Pdzk1ip1, Pdzph1, Pdzrn3, Pdzrn4, Pea15a, Peak1, Pear1, Pebp1, Pecam1, Pecr, Peds1, Pef1, Peg10, Peg12, Peg3, Peli1, Peli2, Peli3, Pelo, Pelp1, Pemt, Pepd, Pepf, Per1, Per2,
Per3, Perm1, Perp, Pes1, Pet100, Pet117, Pex1, Pex10, Pex11a, Pex11b, Pex11g, Pex12, Pex13, Pex14, Pex16, Pex19, Pex26, Pex3, Pex5, Pex5l, Pex6, Pex7, Pf4, Pfas, Pfdn1,
Pfdn2, Pfdn4, Pfdn5, Pfdn6, Pfkfb1, Pfkfb2, Pfkfb3, Pfkfb4, Pfkl, Pfkm, Pfkp, Pfn1, Pfn2, Pfn3, Pfn4, Pfpl, Pgam1, Pgam2, Pgam5, Pgap1, Pgap2, Pgap3, Pgap4, Pgap6, Pgbd1,
Pgbd5, Pgc, Pgd, Pgf, Pgghg, Pggt1b, Pgk1, Pgls, Pglyrp1, Pglyrp2, Pgm1, Pgm2, Pgm2l1, Pgm3, Pgm5, Pgp, Pgpep1, Pgpep1l, Pgrmc1, Pgrmc2, Pgs1, Phactr1, Phactr2, Phactr3, Phactr4,
Phax, Phb1, Phb2, Phc2, Phc3, Pheta1, Pheta2, Phf1, Phf10, Phf11, Phf11a, Phf11b, Phf12, Phf13, Phf14, Phf19, Phf2, Phf20, Phf20l1, Phf21a, Phf21b, Phf23, Phf24, Phf3, Phf5a,
Phf6, Phf7, Phf8, Phgdh, Phgr1, Phip, Phka1, Phka2, Phkb, Phkg1, Phkg2, Phlda1, Phlda2, Phlda3, Phldb1, Phldb2, Phldb3, Phlpp1, Phlpp2, Phospho1, Phospho2, Phox2b, Phpt1, Phrf1, Phtf1,
Phtf2, Phxr2, Phxr4, Phyh, Phyhd1, Phyhip, Phyhipl, Phykpl, Pi16, Pi4k2a, Pi4k2b, Pi4ka, Pi4kb, Pianp, Pias1, Pias2, Pias3, Pias4, Pibf1, Picalm, Pick1, Pid1, Pidd1, Pierce2, Piezo1,
Piezo2, Pif1, Piga, Pigb, Pigc, Pigf, Pigg, Pigh, Pigk, Pigl, Pigm, Pign, Pigo, Pigp, Pigq, Pigr, Pigs, Pigt, Pigu, Pigv, Pigw, Pigx, Pigyl, Pigz, Pih1d1,
Pih1d2, Pik3ap1, Pik3c2a, Pik3c2b, Pik3c2g, Pik3c3, Pik3ca, Pik3cb, Pik3cd, Pik3cg, Pik3ip1, Pik3r1, Pik3r2, Pik3r3, Pik3r4, Pik3r5, Pik3r6, Pikfyve, Pilra, Pilrb1, Pilrb2, Pim2, Pim3, Pimreg, Pin1,
Pin4, Pink1, Pinlyp, Pinx1, Pip4k2a, Pip4k2b, Pip4k2c, Pip4p1, Pip4p2, Pip5k1a, Pip5k1b, Pip5k1c, Pip5kl1, Pipox, Pir, Pira13, Pira2, Pirb, Pirt, Pisd, Pithd1, Pitpna, Pitpnb, Pitpnc1, Pitpnm1,
Pitpnm2, Pitpnm3, Pitrm1, Pitx1, Pitx2, Pitx3, Piwil4, Pja1, Pja2, Pjvk, Pkd1, Pkd1l2, Pkd2, Pkd2l2, Pkdcc, Pkdrej, Pkhd1, Pkia, Pkib, Pkig, Pklr, Pkm, Pkmyt1, Pkn1, Pkn2,
Pkn3, Pknox1, Pknox2, Pkp1, Pkp2, Pkp3, Pkp4, Pla1a, Pla2g10, Pla2g12a, Pla2g15, Pla2g1b, Pla2g2a, Pla2g2c, Pla2g2d, Pla2g2e, Pla2g3, Pla2g4a, Pla2g4b, Pla2g4c, Pla2g4e, Pla2g5, Pla2g6, Pla2g7, Pla2r1,
Plaa, Plaat1, Plaat3, Plac1, Plac8l1, Plag1, Plagl1, Plagl2, Plat, Plau, Plaur, Plb1, Plbd2, Plcb1, Plcb2, Plcb3, Plcb4, Plcd1, Plcd3, Plcd4, Plce1, Plcg1, Plcg2, Plch1, Plch2,
Plcl1, Plcl2, Plcxd1, Plcxd2, Plcxd3, Pld1, Pld2, Pld3, Pld4, Pld5, Pld6, Plec, Plek, Plek2, Plekha1, Plekha2, Plekha3, Plekha4, Plekha5, Plekha6, Plekha7, Plekha8, Plekhb1, Plekhb2, Plekhd1,
Plekhf1, Plekhf2, Plekhg1, Plekhg2, Plekhg3, Plekhg4, Plekhg5, Plekhh1, Plekhh2, Plekhh3, Plekhj1, Plekhm1, Plekhm2, Plekhm3, Plekho1, Plekho2, Plet1, Plgrkt, Plin1, Plin2, Plin3, Plin4, Plin5, Plk1, Plk2,
Plk3, Plk4, Plk5, Pln, Plod1, Plod2, Plod3, Plp2, Plpbp, Plpp1, Plpp2, Plpp3, Plpp5, Plpp6, Plpp7, Plppr1, Plppr2, Plppr3, Plppr4, Plppr5, Plrg1, Pls1, Pls3, Plscr1, Plscr1l1,
Plscr2, Plscr3, Plscr4, Plscr5, Pltp, Plvap, Plxdc2, Plxna1, Plxna2, Plxna3, Plxna4, Plxnb1, Plxnb2, Plxnb3, Plxnc1, Plxnd1, Pm20d1, Pm20d2, Pmaip1, Pmel, Pmepa1, Pmf1, Pmfbp1, Pml, Pmm1,
Pmm2, Pmp22, Pmpca, Pmpcb, Pms1, Pms2, Pmvk, Pnck, Pnisr, Pnkd, Pnkp, Pnldc1, Pnma1, Pnma2, Pnma3, Pnma8a, Pnma8b, Pnmt, Pnn, Pno1, Pnp, Pnp2, Pnpla2, Pnpla3, Pnpla6,
Pnpla7, Pnpla8, Pnpo, Pnpt1, Pnrc1, Pnrc2, Poc1a, Poc1b, Poc5, Podn, Podnl1, Podxl, Podxl2, Pofut1, Pofut2, Pofut4, Pogk, Poglut1, Poglut2, Poglut3, Pogz, Pola1, Pola2, Polb, Pold1,
Pold2, Pold3, Pold4, Poldip2, Poldip3, Pole, Pole2, Pole3, Pole4, Polg, Polg2, Polh, Poli, Polk, Poll, Polm, Poln, Polq, Polr1a, Polr1b, Polr1c, Polr1d, Polr1e, Polr1f, Polr1g,
Polr1h, Polr1has, Polr2a, Polr2b, Polr2c, Polr2d, Polr2e, Polr2f, Polr2g, Polr2h, Polr2i, Polr2j, Polr2k, Polr2l, Polr2m, Polr3a, Polr3b, Polr3c, Polr3d, Polr3e, Polr3f, Polr3g, Polr3gl, Polr3h, Polr3k,
Polrmt, Pom121, Pom121l2, Pomc, Pomgnt1, Pomgnt2, Pomk, Pomp, Pomt1, Pomt2, Pon1, Pon2, Pon3, Pop1, Pop4, Pop5, Pop7, Popdc1, Popdc2, Popdc3, Por, Porcn, Postn, Pot1a, Pot1b,
Potefam1, Pou2af3, Pou2f1, Pou2f2, Pou3f1, Pou3f3, Pou4f1, Pou4f3, Pou5f1, Pou6f1, Pou6f2, Ppa1, Ppa2, Ppan, Ppara, Ppard, Pparg, Ppargc1a, Ppargc1b, Ppat, Ppbp, Ppcdc, Ppcs, Ppdpf, Ppef2,
Ppfia1, Ppfia2, Ppfia3, Ppfia4, Ppfibp1, Ppfibp2, Pphln1, Ppia, Ppib, Ppic, Ppid, Ppie, Ppif, Ppig, Ppih, Ppil1, Ppil2, Ppil3, Ppil4, Ppil6, Ppip5k1, Ppip5k2, Ppl, Ppm1a, Ppm1b,
Ppm1d, Ppm1e, Ppm1f, Ppm1g, Ppm1h, Ppm1j, Ppm1k, Ppm1l, Ppm1m, Ppm1n, Ppme1, Ppox, Ppp1ca, Ppp1cb, Ppp1cc, Ppp1r10, Ppp1r11, Ppp1r12a, Ppp1r12b, Ppp1r12c, Ppp1r13b, Ppp1r13l, Ppp1r14a, Ppp1r14b, Ppp1r14c,
Ppp1r14d, Ppp1r15a, Ppp1r15b, Ppp1r16a, Ppp1r16b, Ppp1r17, Ppp1r18, Ppp1r1a, Ppp1r1b, Ppp1r1c, Ppp1r2, Ppp1r21, Ppp1r26, Ppp1r27, Ppp1r35, Ppp1r36dn, Ppp1r37, Ppp1r3b, Ppp1r3c, Ppp1r3d, Ppp1r3e, Ppp1r3f, Ppp1r42, Ppp1r7, Ppp1r8,
Ppp1r9a, Ppp1r9b, Ppp2ca, Ppp2cb, Ppp2r1a, Ppp2r1b, Ppp2r2a, Ppp2r2b, Ppp2r2c, Ppp2r2d, Ppp2r3a, Ppp2r3c, Ppp2r3d, Ppp2r5a, Ppp2r5b, Ppp2r5c, Ppp2r5d, Ppp2r5e, Ppp3ca, Ppp3cb, Ppp3cc, Ppp3r1, Ppp3r2, Ppp4c, Ppp4r1,
Ppp4r2, Ppp4r3a, Ppp4r3b, Ppp4r4, Ppp5c, Ppp6c, Ppp6r1, Ppp6r2, Ppp6r3, Pprc1, Ppt1, Ppt2, Pptc7, Ppwd1, Ppy, Pqbp1, Pradc1, Praf2, Prag1, Pram1, Pramel12, Prc1, Prcc, Prcd, Prcp,
Prdm1, Prdm10, Prdm11, Prdm12, Prdm14, Prdm15, Prdm16, Prdm2, Prdm4, Prdm5, Prdm6, Prdm8, Prdm9, Prdx1, Prdx2, Prdx3, Prdx4, Prdx5, Prdx6, Preb, Prelid1, Prelid2, Prelid3a, Prelid3b, Prelp,
Prep, Prepl, Prex1, Prex2, Prf1, Prg3, Prg4, Prickle1, Prickle2, Prickle3, Prickle4, Prim1, Prim2, Prima1, Primpol, Prkaa1, Prkaa2, Prkab1, Prkab2, Prkaca, Prkacb, Prkag1, Prkag2, Prkag3, Prkar1a,
Prkar1b, Prkar2a, Prkar2b, Prkca, Prkcb, Prkcd, Prkce, Prkcg, Prkch, Prkci, Prkcq, Prkcsh, Prkcz, Prkd2, Prkd3, Prkdc, Prkg1, Prkg2, Prkn, Prkra, Prkrip1, Prkx, Prl7b1, Prlr, Prm2,
Prm3, Prmt2, Prmt3, Prmt5, Prmt6, Prmt7, Prmt8, Prmt9, Prn, Prnd, Prnp, Prob1, Proca1, Procr, Prodh, Prodh2, Prok2, Prokr1, Prokr2, Prom2, Prorp, Prorsd1, Pros1, Proser1, Proser2,
Proser3, Prox1, Proz, Prpf18, Prpf19, Prpf3, Prpf31, Prpf38a, Prpf38b, Prpf39, Prpf4, Prpf40a, Prpf40b, Prpf4b, Prpf6, Prpf8, Prph, Prps1, Prps1l3, Prps2, Prpsap1, Prpsap2, Prr11, Prr12, Prr13,
Prr14, Prr14l, Prr15l, Prr16, Prr18, Prr29, Prr3, Prr33, Prr36, Prr5, Prr5l, Prr7, Prrc1, Prrc2a, Prrc2b, Prrc2c, Prrg1, Prrg2, Prrg3, Prrg4, Prrt1, Prrt1b, Prrt2, Prrt3, Prrt4,
Prrx2, Prss12, Prss16, Prss23, Prss27, Prss32, Prss34, Prss35, Prss36, Prss38, Prss3b, Prss41, Prss43, Prss46, Prss47, Prss48, Prss50, Prss52, Prss53, Prss54, Prss57, Prss8, Prtg, Prtn3, Prune1,
Prune2, Prx, Prxl2a, Prxl2b, Prxl2c, Psap, Psat1, Psd, Psd2, Psd3, Psd4, Psen1, Psen2, Psenen, Psg16, Psg29, Psip1, Pskh1, Psma1, Psma2, Psma3, Psma4, Psma5, Psma6, Psma7,
Psma8, Psmb1, Psmb10, Psmb11, Psmb2, Psmb3, Psmb4, Psmb5, Psmb6, Psmb7, Psmb8, Psmb9, Psmc1, Psmc2, Psmc3, Psmc3ip, Psmc4, Psmc5, Psmc6, Psmd1, Psmd10, Psmd11, Psmd12, Psmd13, Psmd14,
Psmd2, Psmd3, Psmd4, Psmd5, Psmd6, Psmd7, Psmd8, Psmd9, Psme1, Psme2, Psme3, Psme3ip1, Psme4, Psmf1, Psmg1, Psmg2, Psmg3, Psmg4, Psors1c2, Pspc1, Psph, Psrc1, Pstk, Pstpip1, Pstpip2,
Ptafr, Ptbp1, Ptbp2, Ptbp3, Ptcd1, Ptcd2, Ptcd3, Ptch1, Ptch2, Ptchd1, Ptchd1as, Ptchd3, Ptdss1, Ptdss2, Pten, Pter, Ptf1a, Ptgdr, Ptgds, Ptger1, Ptger2, Ptger3, Ptger4, Ptges, Ptges2,
Ptges3, Ptges3l, Ptgfr, Ptgfrn, Ptgir, Ptgis, Ptgr1, Ptgr2, Ptgr3, Ptgs1, Ptgs2, Pth1r, Ptk2, Ptk2b, Ptk7, Ptma, Ptms, Ptn, Ptov1, Ptp4a1, Ptp4a2, Ptp4a3, Ptpa, Ptpdc1, Ptpn1,
Ptpn11, Ptpn12, Ptpn13, Ptpn14, Ptpn18, Ptpn2, Ptpn21, Ptpn22, Ptpn23, Ptpn3, Ptpn4, Ptpn5, Ptpn6, Ptpn7, Ptpn9, Ptpra, Ptprb, Ptprc, Ptprcap, Ptprd, Ptpre, Ptprf, Ptprg, Ptprj, Ptprk,
Ptprm, Ptprn, Ptprn2, Ptpro, Ptprq, Ptprr, Ptprs, Ptprt, Ptpru, Ptprz1, Ptrh1, Ptrh2, Ptrhd1, Pts, Pttg1, Pttg1ip, Puf60, Pum1, Pum2, Pum3, Pura, Purb, Purg, Pus1, Pus10,
Pus3, Pus7, Pus7l, Pusl1, Pvalb, Pvr, Pwp1, Pwp2, Pwwp2a, Pwwp2b, Pwwp3a, Pwwp3b, Pxdc1, Pxdn, Pxk, Pxmp2, Pxmp4, Pxn, Pxt1, Pxylp1, Pycard, Pycr1, Pycr2, Pycr3, Pygb,
Pygl, Pygm, Pygo1, Pygo2, Pym1, Pyroxd1, Pyroxd2, Pyurf, Pzp2, Qars1, Qdpr, Qki, Qng1, Qpct, Qpctl, Qprt, Qrfp, Qrfpr, Qrfprl, Qrich1, Qrich2, Qrsl1, Qser1, Qsox1, Qsox2,
Qtgal, Qtman, Qtrt1, Qtrt2, R3hcc1, R3hcc1l, R3hdm1, R3hdm2, R3hdm4, Rab10, Rab11a, Rab11b, Rab11fip1, Rab11fip2, Rab11fip3, Rab11fip4, Rab11fip5, Rab12, Rab13, Rab14, Rab15, Rab17, Rab18, Rab19, Rab1a,
Rab1b, Rab20, Rab21, Rab22a, Rab23, Rab24, Rab25, Rab26, Rab27a, Rab27b, Rab28, Rab29, Rab2a, Rab2b, Rab30, Rab31, Rab32, Rab33a, Rab33b, Rab34, Rab35, Rab36, Rab37, Rab38, Rab39a,
Rab39b, Rab3a, Rab3b, Rab3c, Rab3d, Rab3gap1, Rab3gap2, Rab3il1, Rab3ip, Rab40b, Rab40c, Rab42, Rab43, Rab44, Rab4a, Rab4b, Rab5a, Rab5b, Rab5c, Rab5if, Rab6a, Rab6b, Rab7, Rab7b, Rab8a,
Rab8b, Rab9, Rabac1, Rabep1, Rabep2, Rabepk, Rabgap1, Rabgap1l, Rabgef1, Rabggta, Rabggtb, Rabif, Rabl2, Rabl3, Rabl6, Rac1, Rac2, Rac3, Racgap1, Rack1, Rad1, Rad17, Rad18, Rad21, Rad23a,
Rad23b, Rad50, Rad51, Rad51ap1, Rad51ap2, Rad51b, Rad51c, Rad51d, Rad52, Rad54b, Rad54l, Rad54l2, Rad9a, Rad9b, Radil, Radx, Rae1, Raet1e, Raf1, Rag2, Rai1, Rai14, Rala, Ralb, Ralbp1,
Ralgapa1, Ralgapa2, Ralgapb, Ralgds, Ralgps1, Ralgps2, Raly, Ramac, Ramacl, Ramp1, Ramp2, Ramp3, Ran, Ranbp1, Ranbp10, Ranbp17, Ranbp2, Ranbp3, Ranbp6, Ranbp9, Rangap1, Rangrf, Rap1a, Rap1b, Rap1gap,
Rap1gap2, Rap1gds1, Rap2a, Rap2c, Rapgef1, Rapgef2, Rapgef3, Rapgef4, Rapgef5, Rapgef6, Rapgefl1, Raph1, Rapsn, Rara, Rarb, Rarg, Rarres1, Rarres2, Rars1, Rars2, Rasa1, Rasa2, Rasa3, Rasa4, Rasal1,
Rasal2, Rasal3, Rasd1, Rasd2, Rasgef1a, Rasgef1b, Rasgef1c, Rasgrf2, Rasgrp1, Rasgrp2, Rasgrp3, Rasgrp4, Rasip1, Rasl10b, Rasl11a, Rasl11b, Rasl12, Rasl2-9, Rassf1, Rassf10, Rassf2, Rassf3, Rassf4, Rassf5, Rassf6,
Rassf7, Rassf8, Raver1, Raver2, Rax, Rb1, Rb1cc1, Rbak, Rbbp4, Rbbp5, Rbbp6, Rbbp7, Rbbp8, Rbbp8nl, Rbbp9, Rbck1, Rbfa, Rbfox1, Rbfox2, Rbfox3, Rbis, Rbks, Rbl1, Rbl2, Rbm10,
Rbm11, Rbm12, Rbm12b1, Rbm12b2, Rbm14, Rbm15, Rbm15b, Rbm17, Rbm18, Rbm19, Rbm20, Rbm22, Rbm24, Rbm25, Rbm26, Rbm27, Rbm28, Rbm3, Rbm33, Rbm34, Rbm38, Rbm39, Rbm4, Rbm41, Rbm42,
Rbm43, Rbm44, Rbm45, Rbm46, Rbm47, Rbm48, Rbm4b, Rbm5, Rbm6, Rbm7, Rbm8a, Rbms1, Rbms2, Rbms3, Rbmx, Rbmx2, Rbmxl1, Rbmxl2, Rbp1, Rbp2, Rbp3, Rbp4, Rbp7, Rbpj, Rbpjl,
Rbpms, Rbpms2, Rbsn, Rbx1, Rc3h1, Rc3h2, Rcan1, Rcan2, Rcan3, Rcbtb1, Rcbtb2, Rcc1, Rcc1l, Rcc2, Rccd1, Rce1, Rchy1, Rcl1, Rcn1, Rcn2, Rcn3, Rcor1, Rcor2, Rcor3, Rcsd1,
Rcvrn, Rd3, Rd3l, Rdh1, Rdh10, Rdh11, Rdh12, Rdh13, Rdh14, Rdh16f1, Rdh5, Rdh7, Rdh9, Rdm1, Rdx, Rec114, Rec8, Recql, Recql4, Recql5, Reep2, Reep3, Reep4, Reep5, Reep6,
Reg3b, Rela, Relb, Relch, Rell1, Rell2, Reln, Relt, Rem2, Renbp, Rep15, Repin1, Reps1, Rer1, Rere, Rerg, Resf1, Resp18, Rest, Retnla, Retnlg, Retreg1, Retreg2, Retreg3, Retsat,
Rev1, Rev3l, Rex1bd, Rexo1, Rexo2, Rexo4, Rexo5, Rfc1, Rfc2, Rfc3, Rfc4, Rfc5, Rfesd, Rffl, Rfk, Rflna, Rflnb, Rfng, Rft1, Rftn1, Rftn2, Rfwd3, Rfx1, Rfx2, Rfx3,
Rfx4, Rfx5, Rfx7, Rfx8, Rfxank, Rfxap, Rgcc, Rgl1, Rgl2, Rgl3, Rgma, Rgmb, Rgp1, Rgr, Rgs1, Rgs10, Rgs11, Rgs12, Rgs13, Rgs14, Rgs16, Rgs17, Rgs18, Rgs19, Rgs2,
Rgs20, Rgs22, Rgs3, Rgs4, Rgs6, Rgs7, Rgs7bp, Rgs8, Rgs9, Rgs9bp, Rgsl1, Rhag, Rhbdd1, Rhbdd2, Rhbdd3, Rhbdf1, Rhbdf2, Rhbdl1, Rhbdl2, Rhbdl3, Rhcg, Rhd, Rheb, Rhebl1, Rhno1,
Rho, Rhoa, Rhob, Rhobtb1, Rhobtb2, Rhobtb3, Rhoc, Rhod, Rhof, Rhog, Rhoh, Rhoj, Rhoq, Rhot1, Rhot2, Rhou, Rhov, Rhox12, Rhox2d, Rhpn1, Rhpn2, Ribc1, Ribc2, Ric1, Ric3,
Ric8a, Ric8b, Rictor, Rida, Rif1, Rigi, Riiad1, Rilp, Rilpl1, Rilpl2, Rimbp2, Rimkla, Rimklb, Rims1, Rims2, Rims3, Rims4, Rin1, Rin2, Rin3, Ring1, Rinl, Rint1, Riok1, Riok2,
Riok3, Riox1, Riox2, Ripk1, Ripk2, Ripk3, Ripk4, Ripor1, Ripor2, Ripor3, Ripply1, Ripply2, Ripply3, Rit1, Rit2, Rita1, Rlbp1, Rlf, Rlim, Rln1, Rmc1, Rmdn1, Rmdn2, Rmdn3, Rmi1,
Rmi2, Rmnd1, Rmnd5a, Rmnd5b, Rmp64, Rnase10, Rnase12, Rnase13, Rnase2a, Rnase4, Rnase6, Rnaseh1, Rnaseh2a, Rnaseh2b, Rnaseh2c, Rnasek, Rnasel, Rnd1, Rnd2, Rnd3, Rnf10, Rnf103, Rnf11, Rnf111, Rnf112,
Rnf113a1, Rnf113a2, Rnf114, Rnf115, Rnf121, Rnf122, Rnf123, Rnf125, Rnf126, Rnf128, Rnf13, Rnf130, Rnf135, Rnf138, Rnf138rt1, Rnf139, Rnf14, Rnf141, Rnf144a, Rnf144b, Rnf145, Rnf146, Rnf149, Rnf150, Rnf151,
Rnf152, Rnf157, Rnf166, Rnf167, Rnf168, Rnf169, Rnf17, Rnf170, Rnf181, Rnf182, Rnf183, Rnf185, Rnf186, Rnf187, Rnf19a, Rnf19b, Rnf2, Rnf20, Rnf207, Rnf208, Rnf212, Rnf213, Rnf214, Rnf215, Rnf216,
Rnf217, Rnf220, Rnf224, Rnf225, Rnf227, Rnf24, Rnf25, Rnf26, Rnf31, Rnf32, Rnf34, Rnf38, Rnf39, Rnf4, Rnf40, Rnf41, Rnf43, Rnf44, Rnf5, Rnf6, Rnf7, Rnf7l, Rnf8, Rnft1, Rnft2,
Rngtt, Rnh1, Rnls, Rnmt, Rnpc3, Rnpep, Rnpepl1, Rnps1, Ro60, Robo1, Robo2, Robo3, Robo4, Rock1, Rock2, Rogdi, Rom1, Romo1, Ropn1l, Ror1, Ror2, Rora, Rorc, Rp2, Rp9,
Rpa1, Rpa3, Rpain, Rpap1, Rpap2, Rpap3, Rpe, Rpf1, Rpf2, Rpgr, Rpgrip1, Rpgrip1l, Rph3a, Rph3al, Rpia, Rpl10, Rpl10a, Rpl11, Rpl12, Rpl13, Rpl13a, Rpl14, Rpl15, Rpl17, Rpl18,
Rpl18a, Rpl19, Rpl21, Rpl22, Rpl22l1, Rpl23, Rpl23a, Rpl24, Rpl26, Rpl27, Rpl27a, Rpl27rt, Rpl28, Rpl29, Rpl3, Rpl30, Rpl31, Rpl32, Rpl34, Rpl35, Rpl35a, Rpl36, Rpl36a, Rpl37, Rpl37a,
Rpl38, Rpl39, Rpl39l, Rpl3l, Rpl4, Rpl41, Rpl5, Rpl6, Rpl7, Rpl7a, Rpl7l1, Rpl8, Rpl9, Rpl9-ps1, Rplp0, Rplp1, Rplp2, Rpn1, Rpn2, Rpp14, Rpp21, Rpp25, Rpp25l, Rpp30, Rpp38,
Rpp40, Rprd1a, Rprd1b, Rprd2, Rprm, Rps10, Rps11, Rps12, Rps13, Rps14, Rps15, Rps15a, Rps16, Rps17, Rps18, Rps19, Rps19bp1, Rps2, Rps20, Rps21, Rps23, Rps23rg1, Rps24, Rps25, Rps26,
Rps27, Rps27a, Rps27l, Rps28, Rps29, Rps3, Rps3a1, Rps4x, Rps5, Rps6, Rps6ka1, Rps6ka2, Rps6ka3, Rps6ka4, Rps6ka5, Rps6ka6, Rps6kb1, Rps6kb2, Rps6kc1, Rps6kl1, Rps7, Rps8, Rps9, Rpsa, Rptor,
Rpusd1, Rpusd2, Rpusd3, Rpusd4, Rrad, Rraga, Rragb, Rragc, Rragd, Rras, Rras2, Rrbp1, Rreb1, Rrh, Rrm1, Rrm2, Rrm2b, Rrn3, Rrp1, Rrp12, Rrp15, Rrp1b, Rrp36, Rrp7a, Rrp8,
Rrp9, Rrs1, Rs1, Rsad1, Rsad2, Rsbn1, Rsbn1l, Rsf1, Rsl1, Rsl1d1, Rsl24d1, Rsph1, Rsph10b, Rsph14, Rsph3a, Rsph3b, Rsph4a, Rsph6a, Rsph9, Rspo1, Rspo3, Rspo4, Rspry1, Rsrc1, Rsrc2,
Rsrp1, Rsu1, Rtbdn, Rtca, Rtcb, Rtel1, Rtf1, Rtf2, Rtkn, Rtkn2, Rtl1, Rtl5, Rtl6, Rtl8b, Rtl8c, Rtl9, Rtn1, Rtn2, Rtn3, Rtn4, Rtn4ip1, Rtn4r, Rtn4rl1, Rtn4rl2, Rtp3,
Rtp4, Rtraf, Rttn, Rubcn, Rubcnl, Rufy1, Rufy2, Rufy3, Rufy4, Rundc1, Rundc3a, Rundc3b, Runx1t1, Runx2, Runx3, Rusc1, Rusc2, Rusf1, Ruvbl1, Ruvbl2, Rwdd1, Rwdd2a, Rwdd2b, Rwdd3, Rwdd4a,
Rxfp2, Rxfp3, Rxfp4, Rxra, Rxrb, Rxrg, Rxylt1, Rybp, Ryk, Ryr1, Ryr2, Ryr3, S100a1, S100a10, S100a11, S100a13, S100a14, S100a16, S100a2, S100a3, S100a4, S100a5, S100a6, S100a8, S100a9,
S100g, S100pbp, S1pr1, S1pr2, S1pr3, Saa2, Saa3, Saal1, Sac3d1, Sack1b, Sack1d, Sack1e, Sack1f, Sack1g, Sack1h, Sacm1l, Sacs, Sae1, Safb, Safb2, Sag, Sall2, Sall3, Sall4, Samd1,
Samd10, Samd11, Samd12, Samd13, Samd14, Samd15, Samd3, Samd4, Samd5, Samd7, Samd8, Samd9l, Samhd1, Samm50, Samsn1, Samtor, Sanbr, Sap25, Sap30, Sap30bp, Sap30l, Sapcd1, Sapcd2, Sar1a, Sar1b,
Saraf, Sardh, Sarm1, Sarnp, Sars1, Sars2, Sart1, Sart3, Sash1, Sash3, Sass6, Sat1, Sat2, Satb1, Satb2, Sav1, Saxo1, Saxo2, Saxo4, Saxo5, Saxo6, Saysd1, Sbds, Sbf1, Sbf2,
Sbk1, Sbk2, Sbk3, Sbno1, Sbno2, Sbsn, Sc5d, Scaf1, Scaf11, Scaf4, Scaf8, Scai, Scamp1, Scamp2, Scamp3, Scamp4, Scamp5, Scand1, Scap, Scara5, Scarb1, Scarb2, Scarf1, Scarf2, Scart2,
Sccpdh, Scd1, Scd2, Scd4, Scel, Scfd1, Scfd2, Scg2, Scg3, Scg5, Scgb1a1, Scgb1b2, Scgb1b27, Scgb1c1, Scgb2b21, Scgb3a2, Scgn, Schip1, Scimp, Scin, Sclt1, Scly, Scmh1, Scml2, Scml4,
Scn10a, Scn1a, Scn1b, Scn2a, Scn2b, Scn3a, Scn3b, Scn4a, Scn5a, Scn8a, Scn9a, Scnm1, Scnn1a, Scnn1g, Sco1, Sco2, Scoc, Scp2, Scpep1, Scrib, Scrn1, Scrn2, Scrn3, Scrt1, Scrt2,
Sct, Sctr, Scube1, Scube2, Scube3, Scx, Scyl1, Scyl2, Scyl3, Sdad1, Sdc1, Sdc2, Sdc3, Sdc4, Sdcbp, Sdcbp2, Sdccag8, Sde2, Sdf2, Sdf2l1, Sdf4, Sdha, Sdhaf2, Sdhaf3, Sdhaf4,
Sdhb, Sdhc, Sdhd, Sdk1, Sdk2, Sdr39u1, Sdr42e1, Sdr9c7, Sdsl, Sec11a, Sec11c, Sec13, Sec14l1, Sec14l2, Sec14l3, Sec14l4, Sec14l5, Sec16a, Sec16b, Sec22a, Sec22b, Sec22c, Sec23a, Sec23b, Sec23ip,
Sec24a, Sec24b, Sec24c, Sec24d, Sec31a, Sec31b, Sec61a1, Sec61a2, Sec61b, Sec61bl, Sec61g, Sec62, Sec63, Secisbp2, Secisbp2l, Sectm1b, Seh1l, Sel1l, Sel1l3, Selenbp1, Selenbp2, Selenof, Selenoh, Selenoi, Selenok,
Selenom, Selenon, Selenoo, Selenop, Selenos, Selenot, Selenow, Sell, Selp, Selplg, Sem1, Sema3a, Sema3b, Sema3d, Sema3e, Sema3f, Sema3g, Sema4a, Sema4b, Sema4c, Sema4d, Sema4f, Sema4g, Sema5a, Sema5b,
Sema6a, Sema6b, Sema6c, Sema6d, Sema7a, Senp1, Senp2, Senp3, Senp5, Senp6, Senp7, Senp8, Sephs1, Sephs2, Sepsecs, Septin1, Septin10, Septin11, Septin12, Septin14, Septin2, Septin3, Septin4, Septin5, Septin6,
Septin7, Septin8, Septin9, Serac1, Serbp1, Serf1, Serf2, Sergef, Serhl, Serinc1, Serinc2, Serinc3, Serinc4, Serinc5, Serp1, Serp2, Serpina1a, Serpina1b, Serpina1d, Serpina1e, Serpina1f, Serpina3a, Serpina3c, Serpina3f, Serpina3g,
Serpina3i, Serpina3k, Serpina3m, Serpina3n, Serpina5, Serpina9, Serpinb10, Serpinb12, Serpinb1a, Serpinb1c, Serpinb2, Serpinb5, Serpinb6a, Serpinb6b, Serpinb6c, Serpinb6d, Serpinb7, Serpinb8, Serpinb9, Serpinb9b, Serpinc1, Serpine1, Serpine2, Serpinf1, Serpinf2,
Serping1, Serpinh1, Serpini1, Sertad1, Sertad2, Sertad3, Sertad4, Sertm1, Sesn1, Sesn2, Sesn3, Sestd1, Set, Setbp1, Setd1a, Setd1b, Setd2, Setd3, Setd5, Setd6, Setd7, Setdb2, Setmar, Setx, Sez6,
Sez6l, Sez6l2, Sf1, Sf3a1, Sf3a2, Sf3a3, Sf3b1, Sf3b2, Sf3b3, Sf3b4, Sf3b6, Sfi1, Sfmbt1, Sfmbt2, Sfpq, Sfr1, Sfrp1, Sfrp2, Sfrp4, Sfrp5, Sfswap, Sft2d1, Sft2d2, Sfta2, Sftpa1,
Sftpc, Sftpd, Sfxn1, Sfxn2, Sfxn3, Sfxn4, Sfxn5, Sgca, Sgcb, Sgcd, Sgce, Sgcg, Sgcz, Sgf29, Sgip1, Sgk1, Sgk2, Sgk3, Sgms1, Sgms2, Sgo1, Sgo2, Sgpl1, Sgpp1, Sgpp2,
Sgsh, Sgsm1, Sgsm2, Sgsm3, Sgta, Sgtb, Sh2b1, Sh2b2, Sh2b3, Sh2d1b1, Sh2d1b2, Sh2d2a, Sh2d3c, Sh2d4b, Sh2d5, Sh2d6, Sh2d7, Sh3bgr, Sh3bgrl, Sh3bgrl2, Sh3bgrl3, Sh3bp1, Sh3bp2, Sh3bp4, Sh3bp5,
Sh3bp5l, Sh3d19, Sh3gl1, Sh3gl2, Sh3gl3, Sh3glb1, Sh3glb2, Sh3kbp1, Sh3pxd2a, Sh3pxd2b, Sh3rf1, Sh3rf2, Sh3rf3, Sh3tc1, Sh3tc2, Sh3yl1, Shank1, Shank2, Shank3, Sharpin, Shb, Shc1, Shc2, Shc3, Shc4,
Shcbp1, Shcbp1l, Shd, She, Shf, Shfl, Shisa2, Shisa3, Shisa4, Shisa5, Shisa6, Shisa7, Shisa9, Shisal1, Shisal2a, Shisal2b, Shkbp1, Shld1, Shld2, Shmt1, Shmt2, Shoc1, Shoc2, Shox2, Shpk,
Shprh, Shq1, Shroom1, Shroom2, Shroom3, Shroom4, Siae, Siah1a, Siah1b, Siah2, Siah3, Sidt1, Sidt2, Siglec1, Siglec15, Siglec5, Siglece, Siglecg, Siglech, Sigmar1, Sik1, Sik2, Sik3, Sike1, Sil1,
Sim2, Simc1, Sin3a, Sin3b, Sinhcaf, Sipa1, Sipa1l1, Sipa1l2, Sipa1l3, Sir2l1, Siral2, Sirpa, Sirpb1a, Sirpb1b, Sirpb1c, Sirpd, Sirt1, Sirt2, Sirt3, Sirt4, Sirt6, Sirt7, Sis, Sit1, Siva1,
Six1, Six2, Six4, Six5, Six6, Ska1, Ska2, Ska3, Skap1, Skap2, Ski, Skic2, Skic3, Skic8, Skida1, Skil, Skint1, Skint7, Skor2, Skp1, Skp2, Sla, Sla2, Slain1, Slain2,
Slamf1, Slamf6, Slamf7, Slamf8, Slamf9, Slbp, Slc10a1, Slc10a3, Slc10a4, Slc10a4-ps, Slc10a6, Slc10a7, Slc11a1, Slc11a2, Slc12a2, Slc12a4, Slc12a5, Slc12a6, Slc12a7, Slc12a8, Slc12a9, Slc13a1, Slc13a2, Slc13a3, Slc13a4,
Slc14a1, Slc15a3, Slc15a4, Slc15a5, Slc16a1, Slc16a10, Slc16a11, Slc16a12, Slc16a13, Slc16a14, Slc16a2, Slc16a3, Slc16a4, Slc16a5, Slc16a6, Slc16a8, Slc16a9, Slc17a1, Slc17a2, Slc17a4, Slc17a5, Slc17a6, Slc17a8, Slc17a9, Slc18a1,
Slc18a2, Slc18a3, Slc18b1, Slc19a1, Slc19a2, Slc19a3, Slc1a1, Slc1a2, Slc1a3, Slc1a4, Slc1a5, Slc1a6, Slc1a7, Slc20a1, Slc20a2, Slc22a12, Slc22a13, Slc22a14, Slc22a15, Slc22a17, Slc22a21, Slc22a23, Slc22a3, Slc22a4, Slc22a5,
Slc23a2, Slc23a4, Slc24a2, Slc24a3, Slc24a4, Slc24a5, Slc25a1, Slc25a10, Slc25a11, Slc25a12, Slc25a13, Slc25a14, Slc25a15, Slc25a16, Slc25a17, Slc25a19, Slc25a20, Slc25a21, Slc25a22, Slc25a23, Slc25a24, Slc25a25, Slc25a26, Slc25a27, Slc25a28,
Slc25a29, Slc25a3, Slc25a30, Slc25a32, Slc25a33, Slc25a34, Slc25a35, Slc25a36, Slc25a38, Slc25a39, Slc25a4, Slc25a40, Slc25a42, Slc25a43, Slc25a44, Slc25a45, Slc25a46, Slc25a47, Slc25a48, Slc25a5, Slc25a51, Slc25a53, Slc26a1, Slc26a10, Slc26a11,
Slc26a2, Slc26a4, Slc26a5, Slc26a6, Slc26a8, Slc26a9, Slc27a1, Slc27a2, Slc27a3, Slc27a4, Slc27a5, Slc27a6, Slc28a1, Slc28a2, Slc28a2b, Slc29a1, Slc29a2, Slc29a3, Slc29a4, Slc2a1, Slc2a10, Slc2a12, Slc2a13, Slc2a2, Slc2a3,
Slc2a4, Slc2a5, Slc2a6, Slc2a8, Slc2a9, Slc30a1, Slc30a10, Slc30a2, Slc30a3, Slc30a4, Slc30a5, Slc30a6, Slc30a7, Slc30a9, Slc31a1, Slc31a2, Slc32a1, Slc33a1, Slc33a2, Slc34a1, Slc34a3, Slc35a1, Slc35a2, Slc35a3, Slc35a4,
Slc35a5, Slc35b1, Slc35b2, Slc35b3, Slc35b4, Slc35c1, Slc35d1, Slc35d2, Slc35d3, Slc35e1, Slc35e2, Slc35e3, Slc35e4, Slc35f1, Slc35f2, Slc35f3, Slc35f5, Slc35f6, Slc35g1, Slc35g2, Slc35h1, Slc36a1, Slc36a2, Slc36a4, Slc37a1,
Slc37a2, Slc37a3, Slc37a4, Slc38a1, Slc38a10, Slc38a11, Slc38a12, Slc38a2, Slc38a3, Slc38a4, Slc38a6, Slc38a7, Slc38a8, Slc38a9, Slc39a1, Slc39a10, Slc39a11, Slc39a13, Slc39a14, Slc39a2, Slc39a3, Slc39a4, Slc39a6, Slc39a7, Slc39a8,
Slc39a9, Slc3a1, Slc3a2, Slc40a1, Slc41a1, Slc41a2, Slc41a3, Slc43a1, Slc43a2, Slc43a3, Slc44a1, Slc44a2, Slc44a3, Slc44a4, Slc44a5, Slc45a1, Slc45a3, Slc45a4, Slc46a1, Slc46a2, Slc46a3, Slc47a1, Slc48a1, Slc49a3, Slc49a4,
Slc4a1, Slc4a10, Slc4a11, Slc4a1ap, Slc4a2, Slc4a3, Slc4a4, Slc4a5, Slc4a7, Slc4a8, Slc4a9, Slc50a1, Slc51a, Slc52a2, Slc52a3, Slc5a10, Slc5a11, Slc5a12, Slc5a3, Slc5a4a, Slc5a5, Slc5a6, Slc5a7, Slc5a9, Slc60a1,
Slc60a2a, Slc60a2b, Slc60a2c, Slc61a1, Slc66a1, Slc66a2, Slc66a3, Slc67a1, Slc67a2, Slc68a1, Slc68a2, Slc6a11, Slc6a12, Slc6a13, Slc6a15, Slc6a16, Slc6a17, Slc6a19, Slc6a2, Slc6a20a, Slc6a21, Slc6a3, Slc6a4, Slc6a6, Slc6a7,
Slc6a8, Slc6a9, Slc71a2, Slc72a1, Slc75a1, Slc7a1, Slc7a10, Slc7a11, Slc7a14, Slc7a15, Slc7a2, Slc7a3, Slc7a4, Slc7a5, Slc7a6, Slc7a6os, Slc7a7, Slc7a8, Slc7a9, Slc8a2, Slc8a3, Slc8b1, Slc9a1, Slc9a2, Slc9a3,
Slc9a4, Slc9a5, Slc9a6, Slc9a7, Slc9a8, Slc9a9, Slc9b1, Slc9d1, Slco1a1, Slco2a1, Slco2b1, Slco3a1, Slco4a1, Slco4c1, Slco5a1, Slf1, Slf2, Slfn1, Slfn14, Slfn2, Slfn3, Slfn4, Slfn5, Slfn8, Slfn9,
Slirp, Slit1, Slit2, Slit3, Slitrk1, Slitrk2, Slitrk3, Slitrk4, Slitrk5, Slk, Slmap, Slpi, Sltm, Slu7, Slurp2, Slx1b, Slx4, Slx4ip, Slx9, Smad1, Smad2, Smad3, Smad4, Smad5, Smad6,
Smad7, Smad9, Smagp, Smap1, Smap2, Smarca1, Smarca4, Smarca5, Smarcad1, Smarcal1, Smarcb1, Smarcc1, Smarcc2, Smarcd1, Smarcd2, Smarcd3, Smarce1, Smc1a, Smc1b, Smc2, Smc3, Smc4, Smc5, Smc6, Smchd1,
Smco1, Smco2, Smco3, Smco4, Smcp, Smcr8, Smdt1, Smg1, Smg5, Smg6, Smg7, Smg8, Smg9, Smim10l1, Smim10l2a, Smim11, Smim12, Smim13, Smim14, Smim15, Smim17, Smim18, Smim19, Smim20, Smim22,
Smim23, Smim24, Smim26, Smim29, Smim3, Smim30, Smim33, Smim35, Smim40, Smim41, Smim43, Smim45, Smim5, Smim7, Smim8, Smn1, Smndc1, Smo, Smoc1, Smok2b, Smox, Smpd1, Smpd2, Smpd3, Smpd4
